# RH30

Organism: Homo sapiens
Source: Enrichr library ARCHS4 Cell-lines
Set type: genes most highly and specifically expressed in a cell line or tissue across uniformly processed public RNA-seq samples
Resource: http://amp.pharm.mssm.edu/archs4

Genes (2391):
AADACL3 AASS ABAT ABHD17AP3 ABI2 ABI3 ABT1P1 ACKR3 ACKR5 ACP4 ACSM4 ACSS3 ACTC1 ACTG1P24 ACTN2 ACTR1A ACVR1C ACVR2A ACVR2B ADAD2 ADAM10 ADAM18 ADAM19 ADAM20 ADAM22
ADAM23 ADAM3B ADAMTS1 ADAMTS12 ADAMTS14 ADAMTS15 ADAMTS17 ADAMTS3 ADAMTS4 ADAMTS5 ADAMTS7P3 ADAMTS9 ADAMTSL1 ADAMTSL2 ADCY2 ADGRA1 ADGRA3 ADGRB3 ADGRF2P ADGRF5 ADGRL2 ADORA1 ADORA2A ADRA2A ADRA2C
AEBP1 AFG2A AGAP2 AGO3 AGTR2 AHCYP8 AK3P3 AK5 AKAP10 AKAP13 AKAP17BP AKAP6 AKAP8P1 AKR1B10P2 AKR1C5P AKR1C7P AKR1C8 AKR1D1P1 AKR7A2P1 AKT3 ALDH1A3 ALDH7A1P2 ALG10B ALK ALKAL2
ALKBH5 ALMS1 ALOX15 ALPK3 ALX1 ALX4 ALYREF AMD1P3 AMELX AMER1 AMIGO3 AMOT AMZ2P2 ANGEL2 ANGPTL1 ANGPTL2 ANGPTL3 ANGPTL7 ANK1 ANK2 ANKAR ANKRD20A18P ANKRD30BL ANKRD34B ANKRD36BP1
ANKRD65 ANO2 ANXA6 AP1S2 APAF1 APBB2 APOBEC2 AQP1 AQP12B AQP4 ARB2A ARGFX ARHGAP24 ARHGAP25 ARHGAP28 ARHGAP31 ARHGAP42 ARHGAP5 ARHGAP6 ARHGAP9 ARHGEF25 ARHGEF9 ARID2 ARID4A ARMCX1
ARMCX2 ARPC3P1 ARPP21 ARRB1 ARSF ART3 ASB2 ASB5 ASNSD1 ASNSP6 ASPG ASPN ASS1 ASS1P11 ATAD2B ATCAY ATOH8 ATP10A ATP13A5 ATP1A2 ATP1A3 ATP1B1P1 ATP23 ATP2A1 ATP2B1
ATP4B ATP5MFP1 ATP5MFP6 ATP5PBP1 ATP6V0A4 ATP6V0E1P3 ATP6V1G1P6 ATP8B4 ATPAF2 ATRNL1 AUTS2 AVIL AZIN2 B3GALNT1P1 B3GALT2 B3GALT5 B3GNT8 B3GNT9 B4GALNT1 B4GALNT3 BANF1P4 BATF3 BCAS2P2 BCAT1 BCHE
BCL11A BCL11B BCL2L10 BCRP3 BDH2 BEND5 BEND7P1 BICD2 BIN1 BIRC6 BLACE BLCAP BLM BMERB1 BMP2KL BMP3 BMP5 BMP8B BMS1P21 BNC2 BNIP3P10 BNIP3P13 BNIP3P16 BNIP3P17 BNIP3P24
BNIP3P25 BNIP3P27 BNIP3P29 BNIP3P37 BNIP3P38 BNIP3P39 BNIP3P40 BNIP3P42 BNIP3P5 BNIP3P8 BOC BPI BPIFB4 BPIFB9P BRCA2 BRD7P1 BRD7P4 BRI3BPP1 BRI3P1 BRINP1 BTBD18 BTF3L4P4 BTF3P6 BTF3P8 BTNL2
BTRC C11orf16 C1orf94 C1QTNF1 C1QTNF2 C1QTNF3 C1QTNF7 C1QTNF8 C7 C8orf34 CA3 CAB39P1 CABP1 CACNA1G CACNA1S CACNA2D1 CACNA2D4 CACNG2 CACNG6 CACYBPP1 CADM2 CALCR CALCRL CALHM1 CALHM2
CALR3 CAMK4 CAP2P1 CAPN6 CASD1 CASQ2 CAV3 CAVIN4 CBFB CBX2 CBX3P3 CBX3P5 CBX5 CCDC140 CCDC141 CCDC144BP CCDC144CP CCDC154 CCDC169-SOHLH2 CCDC184 CCDC3 CCDC40 CCDC7 CCDC8 CCDC88A
CCDC89 CCKAR CCM2L CCNB2P1 CCND2 CCNJP1 CCNJP2 CCNYL2 CCSER1 CD200R1 CD200R1L CD24P2 CD7 CD82 CDC27P1 CDC42EP3 CDC42EP3P1 CDC42P1 CDC50B CDC50CP CDCA4P4 CDH11 CDH12P2 CDH12P4 CDH13
CDH15 CDH19 CDH6 CDH7 CDK14 CDK2AP2P2 CDK4 CDK4P1 CDK6 CDK8 CDON CDR1 CDRT15 CDRT15L2 CEACAM16 CEACAM21 CECR2 CELA2A CELA2B CELF2 CENPF CENPI CENPO CEP112 CEP164P1
CEP295NL CEP41 CEP78 CEP85L CEP97 CERK CFAP46 CFAP61 CFH CGAS CHADL CHCHD2P11 CHCHD4P5 CHD6 CHD7 CHIT1 CHN1 CHODL CHRDL1 CHRFAM7A CHRNA1 CHRNA4 CHRNA6 CHRNA7 CHRNB1
CHRNB3 CHRND CHRNG CHST4 CHST8 CHST9 CHSY1 CIAO2AP1 CIBAR2 CICP22 CIP2A CKM CLCN4 CLCN5 CLCNKA CLCP1 CLDN5 CLEC14A CLEC1A CLEC1B CLIC5 CLMN CLOCK CLSTN2 CMTM1
CMTM2 CMTM5 CNKSR2 CNOT9 CNR1 CNRIP1 CNTN4 CNTN5 CNTN6 CNTNAP3 CNTNAP3P1 COL10A1 COL11A2 COL12A1 COL14A1 COL15A1 COL19A1 COL24A1 COL25A1 COL2A1 COL3A1 COL4A1 COL4A2 COL5A2 COL6A6
COL9A1 COPS3 COQ10BP2 CORO6 CORO7 COX10 COX5BP3 COX6CP12 COX6CP16 COX7CP1 COXFA4L2 CPA1 CPA2 CPA5 CPNE6 CPSF4L CPZ CRACD CRIPTOP6 CRISPLD1 CRMP1 CROCC2 CRPPA CRYBA1 CRYBB1
CRYBG3 CSDC2 CSE1L CSMD3 CSNK2A3 CSPG4 CSPG4P13 CSRNP2 CSRNP3 CSRP3 CSTF1 CT45A11P CTAGE14P CTBP2P8 CTDSP2 CTDSPL2 CTHRC1 CTNNA3 CTSLP6 CXCR4 CXXC4 CYBRD1 CYCSP2 CYCSP20 CYCSP24
CYCSP28 CYCSP38 CYCSP40 CYP26B1 CYP27B1 CYP2T3P CYP3A51P CYP4A22 CYP51A1P3 CYRIA CYSLTR2 CYTIP CYTL1 CYYR1 DAAM2 DACH1 DACT1 DAPK1 DBH DBN1 DBX1 DCC DCDC2B DCHS1 DCLK1
DCP2 DCX DDHD1 DDI1 DDIAS DDIT4L DDN DDX10P2 DDX11L1 DDX11L10 DDX11L2 DDX11L5 DDX11L8 DDX11L9 DDX18P1 DDX3P3 DDX43P1 DEFB122 DENND2A DES DICER1 DIO2 DIRC3 DIS3L DISP1
DISP3 DLEU7 DLG2 DLGAP1 DLGAP3 DLL1 DMBT1 DMD DMP1 DMPK DMRT2 DMRTA2 DNAH10 DNAH17 DNAJA1P4 DNAJA1P6 DNAJC19P6 DNALI1 DNM1P38 DNM3 DOCK10 DOCK7 DOK7 DPPA2P2 DPPA2P4
DPRXP1 DPRXP3 DPYSL3 DRAXIN DRD2 DRGX DRP2 DSE DSEL DSPP DTX3 DTX4 DUSP13B DUSP15 DUSP26 DUSP29 DUTP1 DUTP4 DUTP7 DUXAP7 DYNC1I1 DYRK2 DYSF DZIP1 DZIP3
E2F2 EBF1 EBF3 EDDM3CP EDIL3 EDN3 EEF1B2P7 EFCAB8 EFCAB9 EFHD1 EFHD2 EFS EGLN3P1 EIF3FP1 EIF3KP1 EIF4E2P1 EIF4EBP2P2 EIF4EP1 EIF4G2 EIF5A2P1 EIF5AP3 ELAC2 ELAVL2 ELMO1 ELMOD1
ELN ELOA3BP ELOBP4 ELOVL3 EMILIN1 EMILIN3 ENC1 ENO1P3 ENO3 ENOX1 ENPP1 ENPP7P2 ENPP7P4 ENTR1P2 EPHA5 EPHA7 EPHA8 EPHB1 EPHB2 EPHB3 EPN2 ERC2 ERCC6L ERICH3 ERVFRD-3
ERVMER34-1 ERVW-1 ESPNL ESPNP ESR2 ESRRG ETV1 EVC2 EXOC3L1 EXTL1 EYA1 EYA2 EYA4 F13A1 F2R F2RL2 FABP7 FABP7P1 FAM106A FAM110A FAM110B FAM111B FAM135B FAM13A FAM151B
FAM163B FAM171B FAM201B FAM220BP FAM222A FAM229B FAM81A FAM9C FANCB FANCD2OS FARP2 FAT3 FBLN5 FBN1 FBN2 FBXL7 FBXO10 FCF1P5 FCGBP FCRLA FCRLB FDPSP7 FDX1P2 FGF13 FGF6
FGF7 FGF8 FGFR2 FGFR4 FITM1 FKBP1B FLCN FLNC FLRT1 FLRT2 FLYWCH1P1 FMN1 FMNL3 FMOD FNDC5 FNTAP2 FOXD4 FOXD4L1 FOXD4L3 FOXD4L4 FOXD4L5 FOXD4L6 FOXF1 FOXL1 FOXN2
FOXO1 FOXO3B FOXO6 FOXP2 FOXS1 FRAS1 FREM1 FREM2 FRG1KP FRG2 FRG2B FRG2KP FRMD3 FRMPD1 FRYL FSBP FSCN1 FSCN1P1 FSCN2 FSHR FTH1P24 FTH1P25 FTLP8 FUT2BP FUT3
FUT5 FXYD6 FZD1 FZD8 GABRA5 GABRG3 GABRR1 GABRR3 GADD45G GAL3ST4 GALNT13 GALNT15 GALNT16 GALNT18 GAPDHP15 GAPDHP16 GAPDHP37 GAPDHP54 GAS1 GATA4 GATM GBF1 GBX1 GBX2 GCNT7
GCOM1 GCSHP4 GDNF GEN1 GFRA1 GHR GHSR GID4 GID8 GINS1 GJA1P1 GJA8 GJC1 GJD4 GLI1 GLI2 GLI3 GLS GLT8D2 GLYAT GLYATL1 GNAI2P1 GNAS GNG13 GNG5P3
GNGT1 GNGT2 GNRHR GOLGA8H GOLGA8UP GOT1L1 GP1BB GP6 GPA33 GPC2 GPC6 GPM6B GPR151 GPR153 GPR155 GPR158 GPR174 GPR21 GPR22 GPR34 GPR45 GPR52 GPR62 GPR63 GPR75-ASB3
GPR78 GPR85 GPS2P2 GPSM1 GPX7 GREM1 GRID2 GRIK5 GRIN2B GRIP1 GRK3 GRM8 GSPT2 GTF2A1L GTF3AP1 GTF3AP2 GULP1 GUSBP8 GXYLT1 H1-2 H1-4 H1-5 H1-6 H1-9P H2AC11
H2AC12 H2AC13 H2AC16 H2AC17 H2AC19 H2AC20 H2AC21 H2AC4 H2AC6 H2AC7 H2AC8 H2AZP6 H2BC1 H2BC11 H2BC12 H2BC13 H2BC15 H2BC17 H2BC18 H2BC21 H2BC4 H2BC5 H2BC7 H2BC8 H2BW2
H3C1 H3C11 H3C12 H3C13 H3C14 H3C15 H3C2 H3C6 H3C7 H3P26 H4C1 H4C11 H4C13 H4C14 H4C2 H4C3 H4C4 H4C5 H4C8 HAND2 HAPLN1 HAS2 HCRTR2 HDAC1P2 HDX
HECA HELB HEPACAM2 HERC5 HES3 HEYL HFM1 HHIP HHIPL2 HIF1AP1 HIP1 HIPK4 HLA-DPB2 HLX HMCN1 HMCN2 HMGB1 HMGB1P14 HMGB1P17 HMGB1P23 HMGB1P27 HMGB1P41 HMGB1P44 HMGB1P7 HMGB3P10
HMGB3P21 HMGB3P4 HMGB4 HMGN1P12 HMGN1P2 HMGN1P36 HMGN1P7 HMGN2P20 HMGN2P38 HNRNPA1P25 HNRNPA1P29 HNRNPA1P68 HNRNPA3P11 HNRNPCP6 HNRNPLP2 HNRNPMP1 HNRNPRP1 HOXA1 HOXA2 HOXA7 HOXB13 HOXD13 HOXD8 HOXD9 HS3ST2
HS3ST3A1 HS3ST3B1 HS3ST5 HS6ST2 HSFY3P HSP90AB4P HSPA8P14 HSPA8P19 HSPA8P3 HSPB2 HSPB7 HSPE1P11 HSPE1P13 HSPE1P21 HSPE1P22 HSPE1P25 HSPE1P27 HTR1DP1 HTR2B HTR3D HTR3E HTR5BP HUNK HYCC1 IFIT1B
IFIT1P1 IFNW1 IGDCC3 IGDCC4 IGF2 IGFBP2 IGFBPL1 IGKV3OR2-268 IGLC2 IGLL5 IGLV3-1 IGLV7-46 IGLVIVOR22-2 IGSF22 IGSF5 IL11 IL15 IL17RD IL32 IL37 IL4R IMMP1LP3 INAVA INHBE INKA2
INPP4B INS-IGF2 INSL6 INSM1 INSM2 INSYN2A IP6K3 IPCEF1 IPO5P1 IQCF2 IQCF3 IRAK3 IRX1 IRX2 IRX6 ISL1 ISLR ITCH ITGA4 ITGA7 ITGAV ITGB2 ITGB3 ITGB6 ITGB8
ITM2BP1 ITPKB ITPRIPL1 JAKMIP2 JAM2 JAM3 JPH2 JSRP1 KANK2 KANK4 KARS1P3 KATNBL1P3 KAZALD1 KCNC1 KCND3 KCNH1 KCNIP1 KCNJ5 KCNK12 KCNK13 KCNN3 KCNS2 KCNS3 KCNT1 KCNT2
KCTD10P1 KCTD9P5 KIAA1549L KIAA1614 KIAA1755 KIF25 KIF26A KIF26B KLF14 KLF3P1 KLF7P1 KLHDC10 KLHL13 KLHL29 KLHL30 KLHL31 KLHL34 KLHL40 KLHL41 KLKP1 KLRG1 KNCN KNOP1P2 KRABD5P1 KRASP1
KREMEN1 KREMEN2 KRT17 KRT17P2 KRT17P7 KRT18P27 KRT18P31 KRT18P57 KRT18P59 KRT18P60 KRT18P62 KRT18P7 KRT28 KRT42P KRT80 KRT8P29 KRTAP4-1 LACTBL1 LAMA1 LAMA2 LAP3P1 LAPTM5 LARGE1 LARP1BP1 LBH
LBX1 LDHAL6B LDLRAD3 LEF1 LEFTY1 LEFTY2 LFNG LGI2 LGR5 LHFPL1 LHFPL6 LIMCH1 LIMS4 LIN28AP1 LIN7A LINGO2 LIPG LIPI LLGL1 LLPHP2 LMCD1 LMO3 LMTK1 LMX1B LONRF3
LOXL1 LOXL3 LOXL4 LPAR1 LPGAT1 LRCH2 LRFN5 LRIG3 LRP1B LRRC10B LRRC17 LRRC18 LRRC37A LRRC38 LRRC4 LRRC55 LRRC72 LRRC74A LRRC74BNL LRRC75A LRRN1 LRRN3 LRRN4 LRRTM3 LSM3P4
LSP1 LTK LTV1P1 LUZP2 LYPD6 LYPD8 LZTS1 LZTS2 MAB21L1 MAF MAGEB1 MAGEB10 MAGEB18 MAGED4 MAGED4B MAGEL2 MAMDC2 MAMSTR MAN1A2 MAN1C1 MANEA MAP1LC3BP1 MAP1LC3C MAP2 MAP2K4P1
MAP3K7CL MAPK10 MAPK15 MAPK6P4 MARCHF3 MARCHF9 MARCKSL1P1 MARK1 MARK2P17 MARK2P4 MARK2P9 MARS1 MASTL MB21D2 MBL1P MCC MCCD1P2 MCHR1 MDFI MDFIC MDGA2 MED9 MEDAG MEF2C MEGF10
MEGF11 MEOX1 MEP1B MEST MESTP1 MET METTL1 METTL21AP1 METTL21C MEX3B MFAP4 MFSD2A MGA MGAM2 MGARP MGAT5 MICOS10P4 MICU3 MIDEAS MINDY2 MIPEPP1 MKRN5P MKX MLIP MME
MMP14 MMP16 MMP2 MN1 MORF4L1P4 MPO MPP2 MPPED2 MPRIP MRAP2 MRAS MRLN MROH2A MROH3P MRPL22P1 MRPS21P6 MRPS6P2 MSANTD3-TMEFF1 MSC MSGN1 MSH2 MSH6 MSTN MTAPP2 MTATP6P24
MTATP6P27 MTCL3 MTCO1P23 MTCO1P8 MTCO3P15 MTCO3P17 MTCO3P45 MTCYBP14 MTHFD1P1 MTND1P6 MTND1P9 MTND2P23 MTND3P13 MTND3P23 MTND4LP7 MTND4P15 MTND5P15 MTND5P20 MTND5P24 MTND6P32 MTRF1LP1 MTRNR2L1 MTRNR2L10 MTRNR2L11 MTRNR2L12
MTRNR2L2 MTRNR2L8 MTUS2 MUC2 MUPP MUSK MUSTN1 MVB12B MXRA5 MXRA7 MYADML2 MYBPC2 MYBPH MYBPHL MYCN MYH1 MYH13 MYH4 MYH7 MYH8 MYL1 MYL10 MYL11 MYL2 MYL4
MYL6BP1 MYLK2 MYLK4 MYMK MYO18A MYO18B MYO1B MYO1E MYO7B MYO9A MYOD1 MYOG MYOZ1 MYOZ2 MYZAP MZT1P1 N4BP3 NAB1 NAB2 NACAD NANOGNBP2 NANOGP2 NANOGP5 NANOS1 NANOS3
NAP1L1P2 NAV1 NAV2 NBEAP1 NBPF5P NBPF7P NCAM1 NCAPD2 NCBP1 NCCRP1 NCKAP5L NCOA1 NCOR1 NCS1 NDE1P2 NDNF NDST3 NDST4 NDUFA3P1 NDUFA3P2 NDUFA3P3 NDUFA8P1 NDUFAB1P1 NDUFAF4P2 NDUFAF4P4
NDUFB10P1 NDUFB11P1 NDUFB1P1 NDUFB1P2 NDUFB4P2 NDUFB5P2 NDUFB9P1 NEB NECTIN1 NELL1 NEMP2 NENFP1 NES NEU4 NEURL1B NEUROG2 NEUROG3 NFASC NFATC4 NFIB NGFR NHLH1 NIFKP9 NIP7P3 NKAIN1
NKAIN4 NKX2-4 NKX2-5 NKX3-2 NKX6-1 NLGN1 NLGN4X NLRP11 NMRK1 NMRK2 NNAT NOG NOL9 NONO NOP56P2 NOTCH3 NPAS3 NPB NPIPB1P NPM1P11 NPM1P19 NPNT NPPC NPSR1 NPY
NR2E3 NRCAM NRG1 NRIP1 NRK NRN1 NRSN1 NRTN NTF3 NTN1 NTN3 NTN5 NTRK3 NUCKS1 NUDT10 NUDT11 NUDT14 NUDT19P4 NUDT21 NUP155 NUP58 NUP93 NXPE3 NXPH4 NYAP2
NYNRIN OBI1 ODAD2 OFD1P17 OGFOD1P1 OGFOD3 OGN OLFM3 OLFM4 OLFML2A OLFML2B OLFML3 OLIG1 OLIG2 OMD OMG OPRD1 OPTC OR10AE1P OR11H12 OR11H13P OR12D3 OR1K1 OR1N2 OR2AF1P
OR4A49P OR4F28P OR55B1P OR5BJ1P OR5BT1P OR6M1 OR6W1P OR7A5 OR7E101P OR7E15P OR7E36P OR7E46P OR8T1P OR9Q1 ORMDL1 OS9 OSBPL9P4 OSGEPL1 OTOG OTOS OTUD3 OTUD4P1 OTULINL OVCH1 OVOL3
OXCT2 OXER1 P2RX6 P2RX6P PABPC4L PABPC5 PADI2 PADI3 PAK3 PALD1 PALM2AKAP2 PALMD PAMR1 PANK3 PAPOLG PAQR3 PARM1 PARP1 PAX2 PAX3 PAX5 PBX3 PCBP4 PCDH15 PCDH18
PCDH20 PCDH7 PCDH8 PCDHB10 PCDHB11 PCDHB12 PCDHB14 PCDHB16 PCDHB18P PCDHB19P PCDHB2 PCDHB3 PCDHB5 PCDHB7 PCDHB8 PCDHB9 PCDHGA1 PCDHGA3 PCDHGA4 PCDHGA5 PCDHGA6 PCDHGA7 PCDHGA8 PCDHGA9 PCDHGB1
PCDHGB2 PCDHGB3 PCDHGB8P PCDHGB9P PCDHGC3 PCDHGC4 PCDHGC5 PCLAF PCNAP1 PCNAP4 PCP4 PCYT1B PDCL3P5 PDCL3P6 PDE10A PDGFD PDGFRA PDLIM3 PDLIM4 PDS5B PDSS1P2 PDZD4 PDZRN3 PEG10 PEG3
PELI1 PELI2 PES1P2 PEX1 PGAM1P9 PGAM5P1 PGAP4 PGBD5 PGBP PGF PGM5 PGM5P4 PGRMC1 PHACTR2 PHB1P19 PHB1P2 PHB1P5 PHC1P1 PHF21B PHLDB2 PHYHD1 PID1 PIGFP2 PIMREG PIP4K2C
PIPOX PITPNM3 PITX2 PITX3 PKDCC PKHD1 PKIA PKMP3 PKNOX1 PKNOX2 PLA1A PLA2G2E PLA2G5 PLAAT1 PLAC9 PLAGL1 PLAT PLCH2 PLD5 PLEKHG1 PLEKHO2 PLEKHS1 PLN PLPP7 PLXDC2
PLXNA2 PLXNA4 PM20D1 PM20D2 PMS1 PNMA8A PODXL POF1B POLHP1 POLR1A POLR2B POLR2M POM121L7P PON1 POPDC1 POPDC3 POTEF POU3F1 POU3F3 POU4F1 POU5F2 PPEF2 PPFIA2 PPFIA4 PPM1AP1
PPP1R11P2 PPP1R16B PPP1R26P1 PPP2R3A PPP4R4 PRAMEF19 PRDM11 PRDM12 PRDM5 PRDX2P3 PRELID1P3 PRELID3B PREX1 PREX2 PRH2 PRKAG3 PRKAR1A PRKX PRL PROM1 PROP1 PROX1 PRPH2 PRPSAP2 PRR13P2
PRR18 PRR32 PRR5 PRRT4 PRTG PRUNE2 PRXL2A PSMA2P1 PSMA2P2 PSMA6P4 PSMD10P1 PSTPIP1 PTAR1 PTBP2 PTCH1 PTCH2 PTGER1 PTGER4 PTGER4P2 PTGER4P3 PTGES3P2 PTGFRN PTH1R PTP4A1P3 PTP4A1P6
PTP4A2P2 PTPN5 PTPRD PTPRN2 PTPRQ PTPRT PURG PVALEF PWWP2AP1 PWWP3B PXDN PXDNL PYDC1 PYGM PYGO1 QKI QRFP QRSL1P1 QRSL1P3 QTMAN RAB34 RAB37 RAB39A RAB42P1 RAB8B
RAD17P2 RAD51AP1P1 RAG2 RAI1 RALYL RANBP17 RANBP2 RANBP3L RAPSN RARRES2 RARRES2P2 RASA2 RASL10A RASL10B RASL11B RASSF4 RBFOX1 RBL1 RBM17P1 RBM20 RBM22P4 RBM24 RBM38 RBM48P1 RBMS1P1
RBPJ RBPJP6 RC3H2 RCHY1 RCOR2 RCVRN REC114 RELL1 RELN RFLNA RFPL3 RFPL4A RFPL4AL1 RFX4 RGMA RGR RGS16 RGS17 RGS8 RHOBTB3 RHOJ RHOQ RIMBP3 RIMBP3B RIMBP3C
RIMS3 RIPPLY1 RLIM RLIMP1 RMND5A RNF112 RNF126P1 RNF138P1 RNF150 RNF152 RNF186 RNF225 RNGTTP1 RNY4P13 ROBO2 RORA RPL12P11 RPL12P20 RPL12P29 RPL12P31 RPL12P9 RPL13P4 RPL17P25 RPL19P14 RPL21P103
RPL21P109 RPL21P110 RPL21P111 RPL21P121 RPL21P32 RPL23AP17 RPL23AP29 RPL23AP32 RPL23AP33 RPL23AP34 RPL23AP50 RPL23AP58 RPL23AP62 RPL23AP67 RPL23AP70 RPL23AP92 RPL26P9 RPL27P12 RPL29P23 RPL29P24 RPL29P25 RPL29P30 RPL30P13 RPL30P2 RPL31P58
RPL31P60 RPL34P21 RPL35AP31 RPL35P3 RPL35P6 RPL36AP15 RPL36AP29 RPL36P18 RPL38P3 RPL39P26 RPL39P6 RPL5P21 RPL6P9 RPL7AP65 RPL7AP69 RPL7L1P3 RPL7P17 RPL7P21 RPL7P25 RPL7P3 RPL7P49 RPL7P54 RPL9P30 RPLP1P13 RPRML
RPS10P14 RPS10P21 RPS12P24 RPS12P27 RPS12P31 RPS14P8 RPS15AP16 RPS15AP6 RPS16P8 RPS17P13 RPS20P15 RPS20P4 RPS23P5 RPS26P21 RPS27AP3 RPS27P16 RPS29P20 RPS29P22 RPS2P39 RPS2P44 RPS3AP24 RPS3AP3 RPS3AP42 RPS3P2 RPS4X
RPS4XP14 RPS4XP5 RPS4Y1 RPSAP51 RPSAP52 RRAGD RRM2 RSL24D1P3 RSL24D1P8 RSL24D1P9 RSPH4A RSPH6A RTL1 RTL9 RUFY3 RUNX1T1 RUNX2 RWDD4P1 RXFP4 RXRG RYR1 RYR2 RYR3 S100G S1PR1
SACK1A SACK1E SACS SAMD11P1 SAMD5 SAMM50P1 SAMTOR SAPCD2P3 SAR1AP3 SARDH SBK2 SCAND3P1 SCARA5 SCARF2 SCD5 SCN3A SCN4A SCN5A SCUBE1 SDC2 SDC3 SDHCP3 SDK2 SEBOX SELENOP
SELENOV SEMA3A SEMA3D SEMA6A SEMA6B SEMA6C SEPHS1P7 SEPTIN11 SERBP1P6 SERTAD4BP SETBP1 SETP12 SETP17 SETP5 SEZ6 SEZ6L SF3A3P2 SFRP4 SFRP5 SFTPD SGCA SGCD SH2B2 SH2D5 SH3TC1
SH3TC2 SHD SHF SHISA2 SHMT1P1 SHMT2 SHROOM4 SIGLEC11 SIGLEC29P SIM1 SIX1 SIX2 SIX3 SIX4 SKOR1 SKP2 SLA SLC10A2 SLC13A1 SLC16A10 SLC16A2 SLC18A1 SLC22A31 SLC25A14P1 SLC25A24P1
SLC25A34 SLC25A47P1 SLC25A5P4 SLC25A6P4 SLC26A10P SLC26A2 SLC26A4 SLC29A4 SLC2A2 SLC2A3P4 SLC35E1P1 SLC35F4 SLC38A4 SLC38A6 SLC40A1 SLC45A1 SLC46A3 SLC5A12 SLC6A15 SLC6A5 SLC7A3 SLC7A4 SLC7A5P1 SLC7A7 SLC8A1
SLC8A3 SLF2 SLFN12 SLITRK5 SMAD5 SMAD9 SMARCAD1 SMARCD3 SMC2 SMCR8 SMIM17 SMIM21 SMO SMPX SMTNL1 SMYD1 SNAI1 SNAI1P1 SNAI2 SNCA SNED1 SNRPCP19 SNRPD2P1 SNRPFP2 SNRPGP1
SNRPGP12 SNRPGP18 SNTG1 SNX30 SNX6P1 SOHLH1 SORCS1 SOSTDC1 SOX11 SOX2 SOX5 SOX8 SP4 SP8 SP9 SPACA3 SPACA4 SPARC SPATA22 SPATA25 SPATA31B1P SPATA31C2 SPATS2L SPDYE20P SPDYE22P
SPECC1 SPINT4 SPOCK2 SPOCK3 SPRED1 SPRY1 SPRY2 SPSB4 SPTBN1 SPX SRD5A3P1 SRL SRMP2 SRP68P2 SRP68P3 SRP72P2 SRP9P1 SRPK3 SRSF10P1 SRSF12 SS18L1 SSC5D SSH2 SSPN SSTR5
SSX13P SSX7 SSXP10 ST3GAL5 ST6GAL2 ST6GALNAC3 ST8SIA2 ST8SIA5 STAB2 STAC3 STAG2 STARD13 STARD3NL STARD9 STATH STH STK17B STK32A STON1 STON1-GTF2A1L STOX2 STRA6 STRA8 STUM STX11
STX19 SUCNR1 SULF1 SULF2 SULT1C5P SUMO2P14 SUMO2P16 SUMO2P8 SUPT20HL1 SUPT20HL2 SUPT4H1P1 SUSD5 SV2A SYDE1 SYNE2 SYNE3 SYNM SYNPO2 SYNPO2L SYT17 SYT8 SYTL2 SYTL3 TACR3 TAF13P2
TAF9BP1 TAF9P3 TAGAP TAGLN3 TAOK1 TARM1 TAS2R12P TAS2R13 TAS2R15P TAS2R19 TAS2R30 TAS2R43 TAS2R46 TAS2R50 TAS2R63P TAS2R64P TAS2R9 TATDN1P1 TBC1D16 TBC1D26 TBC1D28 TBC1D2B TBCAP3 TBCD TBX15
TBX18 TBX2 TBX20 TCEAL7 TCF12 TDRD1 TECTA TEK TENM2 TENM3 TET2 TEX10 TEX14 TEX26 TFAP2B TFAP2E TFDP2 TFF3 TGFB2 TGFBR1 TGIF2 THAP12P2 THAP12P6 THBS4 THSD1
THSD4 THSD7B TIA1 TIAM2 TIGD2 TIMM9P1 TIMM9P2 TLCD4 TLCD4-RWDD3 TLE4 TLL2 TLR4 TLX3 TM6SF1 TMA16P2 TMEFF1 TMEFF2 TMEM105 TMEM108 TMEM119 TMEM121B TMEM131L TMEM132D TMEM14EP TMEM151B
TMEM169 TMEM204 TMEM233 TMEM235 TMEM252 TMEM278 TMEM47 TMEM74 TMEM86A TMEM97 TMPRSS11A TMPRSS11D TMPRSS11GP TMSB15A TMT1AP1 TMTC1 TMTC3 TMX4 TNC TNFRSF13B TNFRSF4 TNNI1 TNNI2 TNNT1 TNNT2
TNNT3 TNRC18P1 TOP3A TOPAZ1 TOX TOX3 TP53TG3D TP73 TPPP3 TPRKBP2 TPST1 TPT1P10 TRABD2B TRAC TRAM1L1 TRBV20-1 TRBV20OR9-2 TRBV26 TRBV26OR9-2 TRBV7-3 TRBV8-2 TRBV9 TREM2 TRIB2 TRIL
TRIM36 TRIM55 TRIM62 TRIM72 TRIM75 TRO TRPA1 TRPC5 TRPM3 TRPM5 TRPM6 TRPV4 TSEN15P2 TSFM TSGA13 TSHZ3 TSPAN11 TSPAN12 TSPAN18 TSPAN31 TSPAN33 TSPAN9 TSPYL3 TSPYL5 TTC29
TTC9 TTLL10 TTLL6 TTLL7 TTN TTYH2 TUB TUBA1B TUBB TUBB8P2 TUBE1 TULP4 TUNAR TVP23CP1 TXLNB TXNP6 UBA6 UBE2CP1 UBE2NL UBE2V1P1 UBE2V2P2 UBE2V2P4 UBXN2A UCHL1 UCN3
UGCG UGT3A1 UGT8 UHRF1 UHRF2P1 ULK4P2 UMODL1 UNC45B UNC80 UQCRBP1 USF1P1 USH2A USP22 USP32P2 USP37 USP41P USP46 UST UTS2R VANGL2 VASH2 VAV3 VAX2 VCAN VENTXP3
VENTXP5 VGLL2 VGLL3 VHLL VIPR2 VMO1 VN1R107P VN1R42P VN1R80P VN1R82P VPS26BP1 VSTM4 VTA1P2 VWA5A WASF3 WBP1LP8 WDCP WDFY3 WDR38 WDR75 WEE1 WFDC2 WNK3 WNT11 WNT5A
WNT5B WSCD1 XIRP1 XIRP2 XPO1 XPO4 XRN1 YBX1P3 YES1P1 YPEL4 YRDCP2 YWHABP1 YWHAQP7 YY1P1 ZBED4 ZBED6 ZBTB12BP ZBTB18 ZBTB39 ZC3H15 ZC3HAV1L ZCCHC24 ZDBF2 ZDHHC20 ZDHHC22
ZEB1 ZEB2 ZFP28 ZFP3 ZFP37 ZFY ZFYVE16 ZIC1 ZIC4 ZIK1 ZIM2 ZKSCAN7 ZMYM2 ZMYND19P1 ZNF124 ZNF136 ZNF141 ZNF253 ZNF257 ZNF286A ZNF286B ZNF287 ZNF29P ZNF347 ZNF354C
ZNF366 ZNF415 ZNF423 ZNF43 ZNF439 ZNF460 ZNF462 ZNF470 ZNF483 ZNF484 ZNF486 ZNF491 ZNF492 ZNF521 ZNF536 ZNF556 ZNF559-ZNF177 ZNF568 ZNF624 ZNF625 ZNF626 ZNF66 ZNF660 ZNF667 ZNF679
ZNF682 ZNF704 ZNF709 ZNF724 ZNF726 ZNF727 ZNF729 ZNF730 ZNF736P9Y ZNF737 ZNF738 ZNF75BP ZNF778 ZNF780B ZNF781 ZNF788P ZNF804A ZNF807P ZNF831 ZNF833P ZNF844 ZNF85 ZNF850 ZNF853 ZNF861P
ZNF878 ZNF880 ZNF887P ZNF90P1 ZNF91 ZNF93 ZNRF2 ZNRF2P1 ZNRF2P3 ZPBP ZPBP2 ZRSR2P1 ZSCAN10 ZSWIM4 ZSWIM5P1 ZYG11B
